Hsp90 protein binding
Schizosaccharomyces pombe, Gene Ontology annotations

Binding to Hsp90 proteins, any of a group of heat shock proteins around 90kDa in size.

Identifier: GO:0051879
Synonyms: Hsp90 binding; Hsp90 class protein binding
Parent terms: is a heat shock protein binding
Aspect: molecular function
Evidence codes: IBA biological aspect of ancestor; IEA electronic annotation

Genes annotated directly (2):
- cns1 (HSP chaperone complex subunit Cns1): enables, IEA; IBA
- wos2 (p23 chaperone protein wos2): enables, IEA; IBA

Genes annotated directly: enables, IBA (4):
- sti1 (chaperone activator Sti1)
- tel2 (TTT co-chaperone complex LRR repeat subunit Tel2)
- rng3 (UCS-domain protein Rng3)
- sec67 (translocation subcomplex subunit Sec72)
